microRNA set: CHMP5
Species: Homo sapiens
Database: miEAA, NPInter mature

microRNAs (32):
- hsa-miR-10b-3p
- hsa-miR-1183
- hsa-miR-1252-5p
- hsa-miR-1257
- hsa-miR-126-3p
- hsa-miR-1277-3p
- hsa-miR-1305
- hsa-miR-130a-3p
- hsa-miR-138-2-3p
- hsa-miR-145-3p
- hsa-miR-151a-3p
- hsa-miR-205-3p
- hsa-miR-2053
- hsa-miR-224-3p
- hsa-miR-3074-3p
- hsa-miR-30a-3p
- hsa-miR-30c-1-3p
- hsa-miR-361-3p
- hsa-miR-374a-3p
- hsa-miR-376a-3p
- hsa-miR-376a-5p
- hsa-miR-376b-3p
- hsa-miR-4261
- hsa-miR-4328
- hsa-miR-485-3p
- hsa-miR-569
- hsa-miR-570-3p
- hsa-miR-587
- hsa-miR-590-3p
- hsa-miR-607
- hsa-miR-656-3p
- hsa-miR-944
